Organism: Mus musculus
Source: Mouse Genome Informatics, Mammalian Phenotype annotations of single-gene genotypes

Genes whose perturbation gives this phenotype (7):
- Clcn3 (chloride channel, voltage-sensitive 3): Clcn3<tm1Lamb>/Clcn3<tm1Lamb> PMID:12470859
- Cul3 (cullin 3): Cul3<em1Limi>/Cul3<+> PMID:33727673
- Disc1 (disrupted in schizophrenia 1): Disc1<Rgsc1393>/Disc1<Rgsc1393> PMID:17481393; Disc1<Rgsc1393>/Disc1<+> PMID:17481393; Disc1<Rgsc1390>/Disc1<Rgsc1390> PMID:17481393; 1 more
- Gm2a (GM2 ganglioside activator protein): Gm2a<tm1Rlp>/Gm2a<tm1Rlp> PMID:9223328
- Nr2e1 (nuclear receptor subfamily 2, group E, member 1): Nr2e1<tm1Gsc>/Nr2e1<tm1Gsc> PMID:9394001
- Pcdha: Pcdha<tm3Tyag>/Pcdha<tm3Tyag> PMID:19625505
- Reln (reelin): Reln<rl>/Reln<rl> PMID:4644329

Phenotype: abnormal entorhinal cortex morphology
any structural anomaly of the structure in the anterior parahippocampus that lies forward of the parahippocampal cortex and immediately medial to the perirhinal cortex, bounded superiorly by the hippocampus and inferiorly by the collateral sulcus
Identifier: MP:0006300
Synonyms: abnormal Brodmann's area 28 morphology; abnormal entorhinal area morphology
Parent terms: is a abnormal parahippocampal gyrus morphology
